Bloch-Sulzberger syndrome
Rattus norvegicus, Alliance of Genome Resources disease annotations

A genodermatosis occurring mostly in females and characterized by skin changes in three phases - vesiculobullous, verrucous papillomatous, and macular melanodermic. Hyperpigmentation is bizarre and irregular. Sixty percent of patients have abnormalities of eyes, teeth, central nervous system, and skin appendages.

Identifier: DOID:12305
Synonyms: Bloch-Siemens-Sulzberger syndrome; Bloch-Siemens syndrome; incontinentia pigmenti; incontinentia pigmenti, familial male-lethal type; Incontinentia pigmenti syndrome; incontinentia pigmenti, type II
Parent terms: is a pigmentation disease; is a Skin Abnormalities; is a Genetic Skin Diseases; is a Multiple Abnormalities
Evidence codes: IEA electronic annotation

Associated genes (2):
- Nsdhl (NAD(P) dependent 3-beta-hydroxysteroid dehydrogenase NSDHL): implicated via orthology, IEA based on Nsdhl (Mmu)
- Ikbkg (inhibitor of nuclear factor kappa B kinase regulatory subunit gamma): implicated via orthology, IEA based on IKBKG (Hsa), Ikbkg (Mmu)
